Phenotype: wing blade
Species: Drosophila melanogaster
Database: FlyBase phenotype annotations (phenotypic class, or the anatomical structure affected)
Description: The flat part of the wing that forms by the apposition of the dorsal and ventral surfaces of the wing pouch.
Identifier: FBbt:00006015
Parent terms: is a multi-tissue structure; part of wing
Child terms with annotated genes: wing vein (396); wing cell (51); wing blade dorsal compartment (44); wing blade ventral compartment (36); anterior-posterior compartment boundary of the wing blade (5); dorsal-ventral compartment boundary of the wing blade (5); wing blade anterior compartment (16); wing blade posterior compartment (19)
Further genes annotated only to more specific terms: 393

Genes whose perturbation gives this phenotype (64):
- krz (kurtz): krz<d1> (somatic clone) PMID:21437272
- y (yellow): y<2sG> PMID:12111335; y<1> PMID:21138977
- ap (apterous): ap<RXa> PMID:25840432; ap<RXaDad52.4> PMID:25840432; ap<Dad52.4> PMID:25840432; 2 more
- Ostgamma (Oligosaccharide transferase gamma subunit): Ostγ<Δ239> (somatic clone) PMID:29959918
- crb (crumbs): crb<82-04> (somatic clone) PMID:20498073; crb<ΔFBM> (somatic clone) PMID:20498073
- N (Notch): N<XK11> PMID:22331351; N<Co> PMID:11430479; N<nd-1> PMID:16508010; 3 more
- Pink1 (PTEN-induced putative kinase 1): Pink1<B9> PMID:22378780
- stg (string): stg<EY12388> PMID:19825413; stg<hs.PE3> PMID:8876197
- sl (small wing): sl<2> PMID:22132213; sl<9> PMID:22132213
- osa (osa): osa<308> (cell autonomous, somatic clone) PMID:19306864
- Pkc53E (Protein C kinase 53E): Pkc53E<EY14093> PMID:22132213
- mys (myospheroid): mys<11> (somatic clone) PMID:15657084
- Moe (Moesin): Moe<PL106> PMID:20519583
- ics (icarus): ics<BG02577> PMID:15596544; ics<G4> PMID:26170296
- pio (piopio): pio<unspecified> (somatic clone) PMID:15657084
- Dys (Dystrophin): Dys<EP3397> (somatic clone) PMID:26440503
- GPHR (Golgi pH Regulator): GPHR<LL03674> PMID:24357227; GPHR<k34> PMID:24357227
- crc (cryptocephal): crc<MI02300-GFSTF.1> PMID:34919148
- ft (fat): ft<1> PMID:21379328
- Magi (magi): Magi<ex214> PMID:25725070
- sd (scalloped): sd<Fab-X> PMID:16135462
- Nipped-B (Nipped-B): Nipped-B<407> PMID:22912596; Nipped-B<407> (female) PMID:26544867; Nipped-B<292.1> PMID:26544867; 1 more
- if (inflated): if<3> PMID:20371600
- CycG (Cyclin G): CycG<HR7> PMID:26274446
- pot (papillote): pot<unspecified> (somatic clone) PMID:15657084
- mTor (mechanistic Target of rapamycin): mTor<ΔP> PMID:26544867
- PDZ-GEF (PDZ domain-containing guanine nucleotide exchange factor): PDZ-GEF<Δ1> PMID:16818452; PDZ-GEF<Δ12> PMID:16818452; PDZ-GEF<Δ3> PMID:16818452; 7 more
- sgg (shaggy): sgg<M11> (somatic clone) PMID:16192307
- ohgt (ohgata): ohgt<Ex2> PMID:27702999
- hh (hedgehog): hh<Mrt> PMID:24931604
- gammaTub23C (gamma-Tubulin at 23C): γTub23C<Pl-2> PMID:18780727; γTub23C<unspecified> PMID:16415372; γTub23C<Pl-2>
- Asx (Additional sex combs): Asx<XF23> (somatic clone) PMID:19956620; Asx<C849> (somatic clone) PMID:19956620; Asx<xen-72-3> (somatic clone) PMID:19956620
- bai (baiser): bai<G8545> PMID:26002470
- Sulf1 (Sulfated): Sulf1<ΔP1> PMID:21806980
- kek5 (kekkon 5): kek5<Δ1> PMID:19013143; kek5<fe148> PMID:19013143
- Myc (Myc): Myc<2> PMID:26544867
- mir-14 (mir-14 stem loop): mir-14<Δ1> PMID:24931604
- dpy (dumpy): dpy<lv1> (somatic clone) PMID:15657084
- svr (silver): svr<poi> PMID:16556608; svr<1> PMID:16556608
- Ilp8 (Insulin-like peptide 8): Ilp8<KO> PMID:27874005
- Sox15 (Sox box protein 15): Sox15<26> PMID:19176582
- park (parkin): park<1> PMID:22378780
- Dlish (Dachs ligand with SH3s): Dlish<4506> PMID:27692068; Dlish<04> PMID:27692068
- sona (sol narae): sona<13> PMID:27535473
- Gprk2 (G protein-coupled receptor kinase 2): Gprk2<Δ15> (heat sensitive) PMID:20844016
- Lnk (Lnk): Lnk<d07478> PMID:20417156
- MAN1 (MAN1): MAN1<Δ81> PMID:18723885
- Catsup (Catecholamines up): Catsup<47> (somatic clone) PMID:23785054; Catsup<48> (somatic clone) PMID:23785054
- Rala (Ras-like protein A): Rala<EE1> PMID:17179082
- Girdin (girdin): Girdin<101> PMID:26058848; Girdin<20> PMID:26058848
- Pc (Polycomb): Pc<3> PMID:35666088; Pc<1> PMID:35666088
- vg (vestigial): vg<83b27> PMID:16866874; vg<null> PMID:16866874
- Ser (Serrate): Ser<Bd-3> PMID:23840889
- lft (lowfat): lft<TG2> PMID:21379328
- Pgant3 (Polypeptide N-Acetylgalactosaminyltransferase 3): Pgant3<c01318> PMID:18835818; Pgant3<c01318> PMID:20371600
- fj (four-jointed): fj<d1> PMID:21379328
- cv (crossveinless): cv<70> PMID:26440503
- Gyc76C (Guanylyl cyclase at 76C): Gyc76C<3L043> (somatic clone) PMID:26440503; Gyc76C<KG03723ex33> (somatic clone) PMID:26440503
- ct (cut): ct<2s> PMID:15956666; ct<6> PMID:15956666; ct<K> PMID:15956666
- magu (magu): magu<2> PMID:20453847
- rl (rolled): rl<1> PMID:12370312
- Zyx (Zyxin): Zyx<Δ41> PMID:25728696
- H (Hairless): H<Cfs> PMID:27713501; H<ΔM1> PMID:27713501; H<ΔM1-2> PMID:27713501; 1 more
- nmo (nemo): nmo<adk2> PMID:17507407
